Organism: Macaca mulatta
Source: Gene Ontology annotations
Aspect: molecular function
Evidence codes: IEA electronic annotation

Genes annotated directly (1):
- SLC50A1 (solute carrier family 50 member 1): enables, IEA

Further genes annotated to more specific terms (2):
- SLC5A1 (solute carrier family 5 member 1)
- SLC5A2 (solute carrier family 5 member 2)

GO term: glucoside transmembrane transporter activity
Enables the transfer of glucosides from one side of a membrane to the other. Glucosides are glycosides in which the sugar group is a glucose residue.
Identifier: GO:0042947
Parent terms: is a carbohydrate derivative transmembrane transporter activity
Child terms with annotated genes: alpha-glucoside transmembrane transporter activity (2)
